Organism: Homo sapiens
Source: Harmonizome dataset COMPARTMENTS Text-mining Protein Localization Evidence Scores
Set type: cellular component
Association: protein-cellular component associations from automated text-mining of biomedical literature
Measurement: association by text-mining

Genes (353):
NDUFA1, NDUFS4, NDUFS7, NDUFS8, CRYZ, CS, NDUFA5, NDUFV2, NDUFV1, NDUFS3, NDUFS1, NDUFS2, SOD2, NDUFA13, ACO2, NDUFAF1, ACAD9, CAT, DECR1, NDUFA9, NDUFA2, NDUFAF2, NDUFA12, NUBPL, COXFA4,
NDUFA6, OGDH, NDUFAF4, NDUFA10, CASP3, NDUFA11, NDUFS6, TH, NDUFAF6, MAOB, NDUFB6, NDUFAF5, AIFM1, NDUFA7, NDUFAF3, NDUFAF7, DHX9, GPX1, NDUFA8, GPX4, FES, GPX5, TFAM, NDUFV3, NDUFB3,
NDUFS5, NNMT, ATP12A, ATP4A, COQ2, NDUFB5, NDUFB7, BAX, FIRRM, PARPBP, GLRX2, NDUFC2, NQO1, MDH1, PPARG, NDUFB4, FXN, ECSIT, DNAH8, TMEM126B, HIF1A, MDH2, SIRT1, SIRT3, SDHB,
NDUFB8, CCL16, UCP2, COX4I1, GSR, PHB1, GFM1, NDUFB10, NDUFAB1, COXFA4L2, COQ6, SAMHD1, PINK1, ISCU, NDUFB9, INS, CASP9, SDHA, AKT1, SLC52A1, TNFRSF1A, MT-ATP8, TNF, LRRK2, CDSN,
PARK7, ACO1, STAT3, ERCC8, HMOX1, SURF1, RIPK1, POLG, MIR27B, SERP2, IDH2, ACSF2, MXD3, MTFMT, MIR210, NOX4, UQCR11, MTOR, DAOA, CD4, ATP5PO, TP53, BDNF, SLC25A27, NNT,
PPIF, MTR, SIRT7, FOXRED1, PRDX6, NDUFC1, DLD, ELOVL7, PTEN, TIMMDC1, GAPDH, COX6A2, SLC5A3, PRDX5, LYVE1, SLC22A4, NDUFA3, ALB, ATP5F1A, SPG7, COX6CP4, UCP3, NDUFB11, LCLAT1, DHODH,
LRCH4, MGAM, COQ3, HMGCL, JUN, PIK3R4, CISD1, RPF1, GLRX, COX6A1, FH, LDHA, TXN, COX6B1, PTBP1, COX6C, COX5B, PPARGC1A, PCBD1, MRPL49, PC, AGK, DHX32, SIRT4, SUCLA2,
PLEKHM3, STOML2, SIRT5, NRF1, AFG3L2, UCN, ISCA1, FTH1, COX7A1, COQ9, SNRNP40, UVRAG, SUCLG1, PPP4R3B, HSPD1, GOT1, SIRT6, CYTH3, NFE2L2, MAOA, FTL, SIRT2, PPP4R3A, PPARA, COX5A,
PLIN5, HADHA, PFKM, HTR2A, AARS2, CD40LG, GOLGA5, IGKV1-17, MFN2, PDHB, SDHD, BIRC2, GSTA4, UQCRC2, BTNL9, GDAP1L1, COQ8A, SDHAF3, PROS1, ALDH2, GOT2, BCL2L1, HK1, PSG1, BCL2,
TMEM70, NKX2-5, STK11, NRBF2, MT1B, MTG1, ASPRV1, COX10, KLF13, NR3C2, MARCHF9, HSPA4, HLA-C, FAM162A, GSTA3, YJU2B, GSTA2, GSTA1, MRPS16, DDC, COX8A, BECN1, CASP8, IL12A, KCNK13,
CREB1, SLC6A19, UPF2, NOX1, ATIC, BAALC, TXNDC5, NDE1, DOK4, IL17F, NOS3, SLC2A1, NFS1, ATP5PD, IFNB1, DNM1L, IMPA1, SRC, AMT, NEK4, OPA1, PIK3C3, PARP1, UCP1, GDAP1,
COX7B, ETFDH, ATG14, RPF2, CHCHD4, EI24, ACADVL, LIN9, CYBB, TST, GNPTAB, TOMM20, CD86, VARS1, CRTC3, TRADD, IL17RA, TRIM63, GYPA, GPD1L, HADH, IMMT, SPATA21, MARS2, ISCA2,
COX4I2, MTERF1, ERI1, GNB1, EIF2AK3, CHAC1, SERPINB3, CYC1, MEF2D, DUOX2, XCL1, ANXA5, HSPA8, CTH, AVPR2, MAPK8, FBXO17, NUDT5, ATF4, ATP5F1E, CFL1, MAPK14, GZMA, RCC1, ELAVL3,
KCNA5, EDN1, PNPLA2, SLC52A3, SLC19A2, ETFB, TUFM, PDSS2, TWNK, ROS1, IFITM3, UPF1, ETFA, RASA1, AARS1, PLIN1, LIPE, PLIN2, CYBA, CDH23, ATP7B, NGB, TRPM7, PDSS1, C1QBP,
MPIG6B, ELP1, GATA4

Gene list: nadh dehydrogenase complex
An integral membrane complex that possesses NADH oxidoreductase activity. The complex is one of the components of the electron transport chain. It catalyzes the transfer of a pair of electrons from NADH to a quinone. (Gene Ontology, GO_0030964)
